Highly expressed in Smooth muscle cell brachiocephalic artery
Homo sapiens, miEAA, Cellular miRNAome Highly expressed mature

microRNAs (11):
hsa-miR-100-5p hsa-miR-21-5p hsa-miR-27a-3p hsa-miR-26a-5p hsa-miR-125b-5p hsa-miR-181a-5p hsa-let-7a-5p hsa-let-7f-5p hsa-miR-143-3p hsa-miR-22-3p hsa-miR-92a-3p
